# Pseudocholinesterase Measurement

Organism: Homo sapiens
Source: DisGeNET, all sources
Class: Laboratory Procedure

Score 0.1 to 0.3 (39):
- ABO (ABO, alpha 1-3-N-acetylgalactosaminyltransferase and alpha 1-3-galactosyltransferase)
- APOB (apolipoprotein B)
- APOC4 (apolipoprotein C4)
- BCHE (butyrylcholinesterase)
- CETP (cholesteryl ester transfer protein)
- CELSR2 (cadherin EGF LAG seven-pass G-type receptor 2)
- GCKR (glucokinase regulator)
- HFE (homeostatic iron regulator)
- LDLR (low density lipoprotein receptor)
- LPL (lipoprotein lipase)
- NECTIN2 (nectin cell adhesion molecule 2)
- RNPEP (arginyl aminopeptidase)
- TAGLN (transgelin)
- HNF1A (HNF1 homeobox A)
- OASL (2'-5'-oligoadenylate synthetase like)
- ALDH1A2 (aldehyde dehydrogenase 1 family member A2)
- ZPR1 (ZPR1 zinc finger)
- PCSK7 (proprotein convertase subtilisin/kexin type 7)
- SLC17A4 (solute carrier family 17 member 4)
- ABI2 (abl interactor 2)
- TOMM40 (translocase of outer mitochondrial membrane 40)
- IL1RAPL1 (interleukin 1 receptor accessory protein like 1)
- BACE1 (beta-secretase 1)
- WDR12 (WD repeat domain 12)
- SLC2A9 (solute carrier family 2 member 9)
- MEPE (matrix extracellular phosphoglycoprotein)
- CYP20A1 (cytochrome P450 family 20 subfamily A member 1)
- C12orf43 (chromosome 12 open reading frame 43)
- RAPH1 (Ras association (RalGDS/AF-6) and pleckstrin homology domains 1)
- NBEAL1 (neurobeachin like 1)
- CARF (calcium responsive transcription factor)
- APOA5 (apolipoprotein A5)
- NKAIN4 (sodium/potassium transporting ATPase interacting 4)
- ICA1L (islet cell autoantigen 1 like)
- APCDD1L-DT (APCDD1L divergent transcript)
- RNF214 (ring finger protein 214)
- HNF1A-AS1 (HNF1A antisense RNA 1)
- CDKN2B-AS1 (CDKN2B and CDKN2A antisense cis and trans regulatory RNA 1)
- APOC4-APOC2 (APOC4-APOC2 readthrough (NMD candidate))

UMLS: C1168443
